Organism: Homo sapiens
Source: Harmonizome dataset HPO Gene-Disease Associations
Set type: phenotype
Association: gene-phenotype associations by mapping disease genes to disease phenotypes
Measurement: association by data aggregation

Genes (49):
MITF, AIP, NOTCH2, KIFBP, IL1RAPL1, NSUN2, SMC1A, HGSNAT, EHMT1, SETD5, TMCO1, CHSY1, SMC3, UQCC2, PHF8, HMGA2, NIPBL, KMT2A, EDNRB, ABCA5, TTI2, SGSH, TRAPPC9, MBD5, SNAI2,
FGFR1, ZIC2, PAX3, EDN3, GNE, NECTIN1, CDON, SOX10, NAGLU, ARX, GNS, ZBTB20, HDAC8, RAD21, NFIX, LEMD3, UBE2A, FGF3, KIT, RAI1, FREM1, ASXL1, FLII, ABCC9

Set: synophrys
Meeting of the medial eyebrows in the midline. (Human Phenotype Ontology, HP_0000664)
Link: http://compbio.charite.de/hpoweb/showterm?id=HP:0000664
